# positive regulation of t-circle formation (GO:1904431)

Organism: Mus musculus
Source: miEAA, GO Annotations indirect mature

microRNAs (15):
mmu-miR-129-1-3p, mmu-miR-129-2-3p, mmu-miR-1896, mmu-miR-28b, mmu-miR-28c, mmu-miR-3064-5p, mmu-miR-3085-3p, mmu-miR-329-3p, mmu-miR-3470a, mmu-miR-362-3p, mmu-miR-466f-3p, mmu-miR-466i-3p, mmu-miR-466m-3p, mmu-miR-466o-3p, mmu-miR-5133
